phosphatidylcholine-sterol O-acyltransferase activator activity
Sus scrofa, Gene Ontology annotations

Binds to and increases the activity of phosphatidylcholine-sterol O-acyltransferase.

Identifier: GO:0060228
Parent terms: is a enzyme activator activity
Aspect: molecular function
Evidence codes: IBA biological aspect of ancestor; IEA electronic annotation

Genes annotated directly (4):
- APOA1 (apolipoprotein A1): enables, IBA
- APOA4 (apolipoprotein A4): enables, IBA; IEA
- APOA5 (apolipoprotein A5): enables, IBA
- APOE (apolipoprotein E): enables, IBA; IEA
